cellular response to food
Gallus gallus, Gene Ontology annotations

Any process that results in a change in state or activity of a cell (in terms of movement, secretion, enzyme production, gene expression, etc.) as a result of a food stimulus; food is anything which, when taken into the body, serves to nourish or build up the tissues or to supply body heat.

Identifier: GO:0071240
Parent terms: is a response to food; is a cellular response to chemical stimulus
Aspect: biological process
Evidence codes: IEA electronic annotation

Genes annotated directly (1):
- TRPA1 (transient receptor potential cation channel subfamily A member 1): involved in, IEA
